Relations of Homo sapiens ADAMTS15 in MSigDB transcription factor motif sets, through Pathway Commons

ADAMTS15 has its expression controlled by EGR2; ESR1; MAZ; TCF3; ZEB1.